# HY-072808

Organism: Homo sapiens
Source: Probes & Drugs

Targets (4):
- PDE1A (phosphodiesterase 1A): biochemical pActivity 4.19
- PDE1B (phosphodiesterase 1B): biochemical pActivity 4.24
- PDE4B (phosphodiesterase 4B): biochemical pActivity 9.38
- PDE7A (phosphodiesterase 7A): biochemical pActivity 4.46
